# TG(20:5(5Z,8Z,11Z,14Z,17Z)/20:5(5Z,8Z,11Z,14Z,17Z)/22:5(7Z,10Z,13Z,16Z,19Z))

Organism: Homo sapiens
Source: Harmonizome dataset HMDB Metabolites of Enzymes
Set type: metabolite
Association: protein-metabolite associations by manual literature curation
Measurement: association by literature curation

Genes (34):
APOA1, APOA4, APOA5, APOB, APOC3, APOE, CD36, CEL, CES1, CETP, CPT1A, CPT1B, CPT2, DGAT1, DGAT2, LIPA, LIPC, LIPE, LIPF, LIPG, LPL, MGLL, MOGAT1, MOGAT2, MOGAT3,
MTTP, P4HB, PLB1, PNLIP, PNLIPRP1, PNLIPRP2, PNPLA3, PNPLA4, SLC27A1

Link: http://www.hmdb.ca/metabolites/HMDB55790
